Organism: Homo sapiens
Source: Alliance of Genome Resources disease annotations
Evidence codes: IAGP association of genotype and phenotype

Associated genes (1):
- ALG5 (ALG5 dolichyl-phosphate beta-glucosyltransferase): implicated, IAGP

Disease: polycystic kidney disease 7
A autosomal dominant polycystic kidney disease characterized by the development of small kidney cysts and renal interstitial fibrosis causing adult-onset progressive loss of kidney function leading to end-stage kidney disease after around 60 years of age that has material basis in heterozygous mutation in the ALG5 gene on chromosome 13q13.
Identifier: DOID:0060952
Synonyms: ALG5-RELATED DISORDER; PKD7
Parent terms: is a autosomal dominant polycystic kidney disease
